GO term: benzodiazepine receptor activity
Species: Homo sapiens
Database: Gene Ontology annotations
Description: Combining with benzodiazepines, a class of drugs with hypnotic, anxiolytic, anticonvulsive, amnestic and myorelaxant properties, to initiate a change in cell activity.
Identifier: GO:0008503
Parent terms: is a neurotransmitter receptor activity
Aspect: molecular function
Evidence codes: IDA direct assay; IEA electronic annotation; IMP mutant phenotype; IPI physical interaction; NAS non-traceable author statement; TAS traceable author statement

Genes annotated directly (6):
- GABRA2 (gamma-aminobutyric acid type A receptor subunit alpha2): enables, IMP PMID:8391122
- GABRA3 (gamma-aminobutyric acid type A receptor subunit alpha3): enables, TAS PMID:8391122
- GABRA4 (gamma-aminobutyric acid type A receptor subunit alpha4): enables, TAS PMID:8719416
- GABRA6 (gamma-aminobutyric acid type A receptor subunit alpha6): enables, TAS PMID:8632757
- GABRG2 (gamma-aminobutyric acid type A receptor subunit gamma2): enables, TAS PMID:2538761
- TSPO (translocator protein): enables, TAS PMID:1326278; IEA

Complexes and other annotated entities (15):
- GABA-A receptor, alpha-6/beta-3/delta: enables, NAS PMID:28528665
- GABA-A receptor, alpha1-beta3-gamma2: enables, IPI PMID:30602789
- GABA-A receptor, alpha6-beta3-gamma2: enables, NAS PMID:34417930
- GABA-A receptor, alpha3-beta3-theta: enables, NAS PMID:34417930
- GABA-A receptor, alpha1-alpha2-beta3-gamma2: enables, NAS PMID:29950725
- GABA-A receptor, alpha4-beta3-delta: enables, IPI PMID:35355020
- GABA-A receptor, alpha1-beta2-beta3-gamma2: enables, NAS PMID:29950725
- GABA-A receptor, alpha1-alpha2-beta2-gamma2: enables, NAS PMID:29950725
- GABA-A receptor, alpha1-alpha2-beta2-beta3-gamma2: enables, NAS PMID:29950725
- GABA-A receptor, alpha1-alpha2-beta1-beta2-gamma2: enables, NAS PMID:29950725
- GABA-A receptor, alpha1-beta2-gamma2: enables, IDA PMID:29950725
- GABA-A receptor, alpha3-beta1-gamma2 complex: enables, NAS PMID:18790874
- GABA-A receptor, alpha1-beta1-beta2-gamma2: enables, NAS PMID:29950725
- GABA-A receptor, alpha6-beta2-delta: enables, NAS PMID:28528665
- GABA-A receptor, alpha1-alpha3-beta2-gamma2: enables, NAS PMID:29950725
